DNA replication initiation (GO:0006270)
Saccharomyces cerevisiae, YeastEnrichr library GO Biological Process 2018

Set type: genes annotated to a Gene Ontology biological process

Genes (33):
- ORC1 (origin recognition complex subunit 1)
- BMH2 (14-3-3 family protein BMH2)
- DBF4 (protein serine/threonine kinase activating protein DBF4)
- ADK1 (adenylate kinase ADK1)
- MET30 (ubiquitin-binding SDF ubiquitin ligase complex subunit MET30)
- NOC3 (Noc3p)
- ORC2 (origin recognition complex subunit 2)
- CLF1 (Clf1p)
- ORC6 (origin recognition complex subunit 6)
- MCM10 (Mcm10p)
- MCM5 (MCM DNA helicase complex subunit MCM5)
- CDC7 (serine/threonine protein kinase CDC7)
- ORC4 (origin recognition complex subunit 4)
- SIR3 (chromatin-silencing protein SIR3)
- CDC45 (DNA replication initiation factor CDC45)
- ORC5 (origin recognition complex subunit 5)
- MCM4 (MCM DNA helicase complex subunit MCM4)
- MCM1 (transcription factor MCM1)
- DPB11 (protein kinase activating protein DPB11)
- RAD53 (serine/threonine/tyrosine protein kinase RAD53)
- MCM7 (DNA replication licensing factor MCM7)
- POL12 (DNA-directed DNA polymerase alpha subunit POL12)
- PRI2 (DNA primase subunit PRI2)
- SLD2 (Sld2p)
- SLD3 (Sld3p)
- ORC3 (origin recognition complex subunit 3)
- POL1 (DNA-directed DNA polymerase alpha catalytic subunit POL1)
- PRI1 (DNA primase subunit PRI1)
- MCM3 (MCM DNA helicase complex subunit MCM3)
- CTF4 (chromatin-binding protein CTF4)
- CTF3 (Ctf3p)
- CTF18 (Ctf18p)
- RIF1 (DNA-binding protein RIF1)
